Organism: Arabidopsis thaliana
Source: Gene Ontology annotations
Aspect: molecular function
Evidence codes: IBA biological aspect of ancestor; IEA electronic annotation; IMP mutant phenotype

Genes annotated directly (2):
- CalS7 (glucan synthase-like 7): enables, IMP PMID:21175885; IEA; IBA
- GSL11 (glucan synthase-like 11): enables, IEA; IBA

Genes annotated directly: enables, IEA (10):
CALS1, CALS5, GSL03, GSL04, GSL05, GSL09, GSL1, GSL10, GSL12, GSL8

GO term: 1,3-beta-D-glucan synthase activity
Catalysis of the reaction: UDP-glucose + [(1->3)-beta-D-glucosyl](n) = UDP + [(1->3)-beta-D-glucosyl](n+1).
Identifier: GO:0003843
Synonyms: beta-1,3-glucan synthase activity; callose synthase activity
Parent terms: is a UDP-glucosyltransferase activity
